Relations of Homo sapiens PLK2 in curated interaction databases, through Pathway Commons

PLK2 interacts with ALAD (IntAct/BioGRID) [PMID 28514442]; ALOXE3 (BioGRID) [PMID 33961781]; ANKRD28 (IntAct/BioGRID) [PMID 26186194, 28514442, 33961781]; ANKRD44 (IntAct/BioGRID) [PMID 26186194, 28514442, 33961781]; APP (BioGRID) [PMID 21832049]; C1orf226 (IntAct/BioGRID) [PMID 26496610]; CASK (IntAct/BioGRID) [PMID 21988832]; CCDC12 (BioGRID) [PMID 26186194]; CDC20B (IntAct/BioGRID) [PMID 25416956]; CENPJ (IntAct) [PMID 20531387]; CENPU (BioGRID) [PMID 19597481]; CIB1 (BioGRID/HPRD) [PMID 10523297, 12651910]; CPA4 (IntAct/BioGRID) [PMID 26186194, 28514442, 33961781]; CSTF1 (BioGRID) [PMID 26186194]; CTSV (IntAct/BioGRID) [PMID 26186194, 28514442, 33961781]; CTSZ (IntAct/BioGRID) [PMID 26496610]; DLGAP4 (IntAct) [PMID 16169070]; DNTTIP1 (IntAct/BioGRID) [PMID 26496610]; EEF1A2 (BioGRID) [PMID 26186194, 33961781]; EIF5B (BioGRID) [PMID 26186194]; ELP1 (IntAct) [PMID 16169070]; FBXW7 (BioGRID) [PMID 27423313]; FGD6 (IntAct/BioGRID) [PMID 26496610]; FXR1 (IntAct/BioGRID) [PMID 26496610]; H2AC20 (IntAct/BioGRID) [PMID 32707033].
PLK2 interacts with H2AZ1 (IntAct/BioGRID) [PMID 32707033]; HNF4A (BIND) [PMID 14988562]; IGKC (IntAct) [PMID 28514442]; IRGQ (IntAct/BioGRID) [PMID 26496610]; ITPR1 (IntAct/BioGRID) [PMID 26496610]; KATNAL1 (IntAct) [PMID 26929214]; KLK7 (BioGRID) [PMID 26186194]; LENG1 (IntAct/BioGRID) [PMID 26496610]; MFN1 (IntAct/BioGRID) [PMID 26496610]; MPP3 (IntAct/BioGRID/HPRD) [PMID 16169070]; MYO18A (IntAct/BioGRID) [PMID 26496610]; NEDD4 (BioGRID) [PMID 19953087]; NRIP1 (IntAct) [PMID 35914814]; PAK2 (IntAct/BioGRID) [PMID 26186194, 28514442, 33961781]; PCGF5 (IntAct/BioGRID) [PMID 26496610]; PLK1 (IntAct/DIP) [PMID 19706541]; POF1B (IntAct/BioGRID) [PMID 26186194, 28514442, 33961781]; PPP2R5B (BioGRID) [PMID 26186194]; PRKAR1A (IntAct/BioGRID) [PMID 32707033]; PSMD10 (BioGRID) [PMID 26186194, 28514442]; RABL6 (IntAct/BioGRID) [PMID 26186194, 28514442]; RNASE7 (IntAct/BioGRID) [PMID 26186194, 28514442, 33961781]; RNF180 (BioGRID) [PMID 33482186]; RNF4 (BioGRID) [PMID 29180619]; RTN4IP1 (IntAct/BioGRID) [PMID 26496610].
PLK2 interacts with SAR1B (BioGRID) [PMID 26186194]; SDR9C7 (IntAct/BioGRID) [PMID 26186194, 28514442, 33961781]; SERPINA1 (IntAct/BioGRID) [PMID 26186194, 28514442]; SERPINA12 (IntAct/BioGRID) [PMID 26186194, 28514442, 33961781]; SERPINB7 (IntAct/BioGRID) [PMID 26186194, 28514442, 33961781]; SFN (IntAct) [PMID 36931259]; SKP1 (BioGRID) [PMID 34234930]; SNCA (BioGRID) [PMID 19889641, 22988096, 34234930]; SUGP1 (IntAct/BioGRID) [PMID 26186194, 28514442, 33961781]; TAF8 (IntAct/BioGRID) [PMID 26186194, 28514442]; THRAP3 (IntAct/BioGRID) [PMID 26496610]; TSC1 (BioGRID) [PMID 20054236]; TSC2 (BioGRID) [PMID 20054236]; UNK (BioGRID) [PMID 25737280]; VIRMA (BioGRID) [PMID 29507755]; XPO1 (BioGRID) [PMID 26673895]; YWHAE (IntAct) [PMID 36931259].